Organism: Homo sapiens
Source: Probes & Drugs

Targets (15):
- TUBA1A (tubulin alpha 1a): biochemical pActivity 5.09
- TUBA1B (tubulin alpha 1b): biochemical pActivity 5.09
- TUBA1C (tubulin alpha 1c): biochemical pActivity 5.09
- TUBA3C (tubulin alpha 3c): biochemical pActivity 5.09
- TUBA3E (tubulin alpha 3e): biochemical pActivity 5.09
- TUBA4A (tubulin alpha 4a): biochemical pActivity 5.09
- TUBB (tubulin beta class I): biochemical pActivity 5.09
- TUBB1 (tubulin beta 1 class VI): biochemical pActivity 5.09
- TUBB2A (tubulin beta 2A class IIa): biochemical pActivity 5.09
- TUBB2B (tubulin beta 2B class IIb): biochemical pActivity 5.09
- TUBB3 (tubulin beta 3 class III): biochemical pActivity 5.09
- TUBB4A (tubulin beta 4A class IVa): biochemical pActivity 5.09
- TUBB4B (tubulin beta 4B class IVb): biochemical pActivity 5.09
- TUBB6 (tubulin beta 6 class V): biochemical pActivity 5.09
- TUBB8 (tubulin beta 8 class VIII): biochemical pActivity 5.09

Compound: USTILOXIN F
